Organism: Homo sapiens
Source: Enrichr library BioPlex 2017
Set type: proteins that physically interact with the named protein or belong to its complex
Resource: http://bioplex.hms.harvard.edu/

Genes (20):
- HSPA8 (heat shock protein family A (Hsp70) member 8)
- AFF4 (ALF transcription elongation factor 4)
- RTF1 (RTF1 homolog, Paf1/RNA polymerase II complex component)
- MLLT1 (MLLT1 super elongation complex subunit)
- EPB41L5 (erythrocyte membrane protein band 4.1 like 5)
- MLLT3 (MLLT3 super elongation complex subunit)
- ELL (elongation factor for RNA polymerase II)
- TCOF1 (treacle ribosome biogenesis factor 1)
- TPP2 (tripeptidyl peptidase 2)
- GRPEL1 (GrpE like 1, mitochondrial)
- HSPA9 (heat shock protein family A (Hsp70) member 9)
- C1orf52 (chromosome 1 open reading frame 52)
- PNN (pinin, desmosome associated protein)
- BRD2 (bromodomain containing 2)
- NOLC1 (nucleolar and coiled-body phosphoprotein 1)
- ACIN1 (apoptotic chromatin condensation inducer 1)
- FBXL19 (F-box and leucine rich repeat protein 19)
- RNPS1 (RNA binding protein with serine rich domain 1)
- SRRM2 (serine/arginine repetitive matrix 2)
- CWC22 (CWC22 spliceosome associated protein)

Set: DENND2D
